Organism: Homo sapiens
Source: miEAA, NPInter mature

microRNAs (17):
- hsa-miR-4317
- hsa-miR-449a
- hsa-miR-3166
- hsa-miR-218-2-3p
- hsa-miR-3163
- hsa-miR-32-3p
- hsa-miR-1324
- hsa-miR-16-1-3p
- hsa-miR-1236-3p
- hsa-miR-299-3p
- hsa-miR-494-3p
- hsa-miR-513a-3p
- hsa-miR-449b-3p
- hsa-miR-218-1-3p
- hsa-miR-383-5p
- hsa-miR-4261
- hsa-miR-659-3p

microRNA set: ECSCR
